Disease: cerebellar hyplasia/atrophy, epilepsy, and global developmental delay
Species: Rattus norvegicus
Database: Alliance of Genome Resources disease annotations
Description: A syndrome with a cerebellar malformation as a major feature characterized by cerebellar hypoplasia, bilateral retinal pigmentary changes, intellectual disability that can range from mild to moderate and pronounced language development delay. It presents with early developmental delay, central and peripheral non-progressive visual impairment or asymptomatic retinal changes, hypotonia, non-progressive ataxia and nystagmus.
Identifier: DOID:0070339
Synonyms: ISOLATED CEREBELLAR HYPOPLASIA/AGENESIS; OXR1-RELATED CONDITION
Parent terms: is a cerebellar hypoplasia; is a syndrome
Evidence codes: IEA electronic annotation

Associated genes (3):
- Ncoa7 (nuclear receptor coactivator 7): implicated via orthology, IEA based on mtd (Dme)
- Tldc2 (TBC/LysM-associated domain containing 2): implicated via orthology, IEA based on mtd (Dme)
- Oxr1 (oxidation resistance 1): implicated via orthology, IEA based on OXR1 (Hsa), mtd (Dme)
